Gene list: CTCF_testis_mm9_1 (part 2 of 2)
Species: Mus musculus (genes given as human orthologs)
Database: Harmonizome dataset ENCODE Transcription Factor Binding Site Profiles
Set type: transcription factor binding site profile
Association: gene-transcription factor binding site profile associations by binding of transcription factor near transcription start site of gene in cell line
Measurement: transcription factor DNA-binding by ChIP-seq

Genes, continued:
NDUFAF4, ISG20L2, ARHGEF2, CRYBA2, KCNH1, MTPN, PCDHAC1, NAPEPLD, CDC14A, INTS2, P3H1, ANKRD49, TRABD2B, FMR1, LRATD2, SLC12A6, ZNF827, RFESD, TJP2, RBM15B, SOX30, ALDH1B1, CYS1, FAM131B, DERL2,
PRMT1, EPC2, MEG3, DEPTOR, ITGA9, LYPLA2, USP19, MAN2C1, TRAK2, SFPQ, TAGLN3, BHLHA9, SERPINI1, ARF6, DNAJB11, DIDO1, PPP1R9B, TMEM170B, INIP, CABIN1, TEX22, PCCB, GFUS, LURAP1L, MINDY2,
FIGLA, UBASH3A, CDKN1C, DACH1, SYNJ2, SENP2, GULP1, CBX2, SIRT1, MAPT, GEN1, TIMM10, RASGEF1C, GPX4, NTHL1, TGDS, SGCE, AURKAIP1, PPP4C, ATP6V1H, RBM15, ZBTB7B, NUP205, FBXL6, KCNJ3,
BYSL, UVSSA, FOXL1, RAB4B, ZFAND5, SNORD49A, CDK9, MRPL23, ADCK1, REEP1, CCNY, PAM, NPTX2, SLC25A19, ING1, ATP9A, CRMP1, ZC3H13, ARPC5L, SLC35B1, ADCY5, ABHD8, BNIP2, LMTK2, TEX261,
VPS37D, THNSL2, UBR5, ARFIP1, ALOX12P2, VPS37A, PNPLA6, TMEM178A, RND2, VCL, MAGIX, HIF3A, DRC2, VEGFC, BHLHE40, MRPL53, SEMA5A, RBM48, SEC24B, PTMS, STIP1, HIVEP2, LCMT1, VPREB1, LRRC41,
FBXL15, ECI1, HYAL1, CDK2AP1, ITGBL1, ANKRD40, XRCC1, NDUFAF7, DZIP1, CAP1, CCDC42, PHF23, C11orf86, ATP1A3, DCAF6, NHEJ1, SYMPK, MED12L, STK38L, DDX24, PPOX, EARS2, NGEF, ZWINT, CCDC91,
CTHRC1, PSMD8, USP28, LTBP1, PCGF3, PRKDC, TRMT6, ACTC1, COX8A, BOD1L1, ODF2, KLRG2, CASKIN2, CRYM, SLC39A13, WWTR1, FIRRM, RNF215, FAM156A, TP53I13, IFT80, UBE2J2, NFXL1, SDHB, ZEB1,
COLGALT1, DDX28, FAM3D, GDAP1, FADS1, MAB21L3, CEBPG, NELFCD, MOB3A, NEMP2, UACA, AKIRIN1, MYG1, CALU, COTL1, CDC42EP2, RNF13, SCAF8, OAZ1, SLC25A2, NXNL2, TRIM63, NIPAL3, CCDC83, TNFAIP8,
CADM2, HOGA1, SASS6, TBC1D31, NAGPA, ZDHHC16, RNF138, NABP1, QSER1, MGAT2, EID2B, KGD4, FBXO32, SOCS3, ZC2HC1C, CALM3, TAP2, TCEANC, COPB2, MAML3, AGPAT5, ALDH7A1, PDIA2, HSD3B7, PWWP2B,
ASPNAT, ULK1, IFITM2, STK39, TMEM260, BAZ2B, SEMA6D, STK35, EML4, CYP2W1, RAP1B, MCEE, NUDT17, CD109, RIPK4, RBPJL, AQR, ABCA3, CARD19, FRS3, SQSTM1, ZSWIM8, WDR45B, MRPS18B, KIDINS220,
BSDC1, YPEL3, NSUN7, RAB11FIP3, KIF1B, LRRC71, CSNK2B, HOXA3, NAALADL1, CDK5RAP1, TTLL11, ACER2, ABCB8, RPL36, IRF2BPL, CNOT8, RMND1, C9orf78, CREB3L2, DDX20, PLOD1, STX5, SH3GLB1, ACAD10, EIF3M,
SUCO, WFDC12, COPZ2, LACTBL1, PTPN4, DOLPP1, MIR338, BLOC1S6, LRRC24, ST7L, DKKL1, NKAPD1, HCN1, RBM39, STXBP3, BCL11A, WFDC11, SMARCD3, CLN5, RING1, COQ10A, DGCR6, NSRP1, CCDC148, NR0B1,
VKORC1, CCDC59, LSM4, CRB3, ZBED4, LAMA5, GNPDA1, OGDHL, MPDU1, RRM2, SRRM1, PMPCA, STOM, DLL4, ASRGL1, CEP295, RPIA, NME2, GUCY1B2, ZFP91, DRC12, TMEM170A, DXO, NUP88, LSM7,
NRF1, GLI1, EPHB1, KPNB1, PIGY, USP37, FUT7, FBXL4, ZCCHC8, AUP1, RIPOR3, BSCL2, CD164, CAMK1D, C1QL1, POLG2, AGPAT1, TMEM38A, SACK1E, NEK2, SMG1, GORASP1, EXOSC8, ARID3C, KIAA1143,
CRNKL1, NAE1, CHCHD10, RHEB, SAA3P, GPBP1L1, TLK2, TEDC1, HASPIN, SCFD1, TSR3, MDC1, ZSCAN29, ADAMTSL5, RBMS1, MED7, UBE2T, RIOK3, DCAF17, AANAT, NELL2, ZC3HAV1L, SPRED1, SPATS1, CRADD,
GRM1, FOXA2, HEXIM2, PINLYP, FAT4, ZBTB3, ANKRD11, ANKRD13D, SPIN1, DHX8, TATDN2, RALGAPB, CDC27, EPN2, EYA4, CCDC85B, HPS1, KRT28, DDX47, RECK, EXOSC6, RTN2, CDNF, C1RL, MISO1,
CLCA4, YWHAG, DNAJC5, ARL6IP1, ENPP4, PHLDA2, FAF2, ATP5MJ, DIAPH1, PHETA1, GYPA, EPB41, MIR425, GADD45G, SNHG7, TSTD3P, TTC14, SESN1, OPA3, CBFB, BARX2, SLC71A2, SFT2D2, CRYBB3, MAT2B,
PRELID3B, MOGS, FIS1, CCN4, KLHL24, NPM1, ZMYND11, BSX, BEND3, SLC35G1, MTMR10, ENO2, KANSL2, MYO9B, ZBTB12, CXXC1, KRTAP10-7, CPEB3, LZIC, RNF126, RREB1, U2AF1, TLN1, FAM110C, CHRM1,
TET3, FFAR4, RYR1, PSMA3, FDXACB1, CTBP1, CCDC81, WASF1, TBCA, PIGB, PTTG1IP, YJU2, ZNF777, RABAC1, EXTL3, KNOP1, ITGB1, HES1, PLXDC1, AADAT, MRPS2, MICAL3, ZNF365, CD320, BCL2L1,
PUF60, TCERG1, NECTIN1, NIBAN3, KRCC1, RPAIN, TACC1, POLR2J, WSB2, ZNF397, ZNF560, ACBD4, CYP4B1, AK8, MED23, FCHSD2, SNRPB, NUDT19, SCARB2, MC1R, PRRC2A, BTBD16, VCP, MTOR, FAM133B,
ACAP2, GPANK1, RXRA, LTA, ELP2, PTRH2, ZCWPW1, METTL25, ELAVL4, SCAMP1, NT5C2, TAMM41, CST6, EPOP, FAM120A, HDAC2, PSMD13, KDM6A, PCBP2, BOLA2, CERCAM, UQCRQ, ASF1B, RNF40, NUPR2,
COBLL1, REXO1, IFT27, PIERCE1, TP53I11, PSTK, SLC29A2, GPATCH2L, DTX3L, RO60, DEF8, MPC1, MND1, SCNM1, NDUFB7, SPACA9, SUZ12, RAB22A, ZNF821, DTX4, METTL18, TBX3, EXOSC1, LDLR, TRIM9,
MTF1, GFI1B, CCL25, IL6ST, SPPL2B, MIIP, BTG1, CD300LG, GOLM2, ADCY6, LRMDA, SLC12A7, POU2F2, KIAA0319, EMC7, DENND1A, LRRC8B, TEAD4, TEX30, HMG20A, ALK, ATL1, ZBTB49, WASL, LAG3,
TRPS1, CEP20, AQP2, CFAP299, PRSS56, GATA6, GPR108, RNPC3, VPS35L, TMCC3, ANKRD13A, POP4, RAI1, MIR1249, GEMIN4, FAM76B, KLF5, SNX33, OSTF1, RBM20, SLC25A5, BTNL10P, POU5F2, TPST2, KMT5B,
GEM, PABIR1, CNIH2, RBM4, SUPT6H, CEP170B, ERCC5, PRSS41, CAPZA2, RPP25, EPHX1, FASN, PXN, PRIM1, GPR3, DGKA, USP22, TMEM86A, NIPBL, PITRM1, KIFC2, MRM1, LTO1, TMPO, ZFPL1,
TGFA, MMD, TIGD5, MYC, ZNF208, AMPD2, CHSY3, MEI4, FXYD3, UBR4, CCDC9, PPP1R13B, SLMAP, RPRM, CCDC166, DRD3, THAP2, TRIM46, DYNC2H1, TSTD2, MIR219A1, ARFGAP3, FAM3C, UBE2E3, ZNF189,
ATP13A3, NDUFAB1, SAYSD1, TRMT5, AKT1S1, BLTP3B, TRPV2, FN1, B3GLCT, SFMBT1, SMPD4, SIPA1L2, SND1, BICDL2, EGFR, TMEM231, POFUT4, HYOU1, PCNT, R3HCC1L, FKBP5, GINS4, IGF2R, GGA1, CCT8,
MKKS, RAB24, MED29, NOM1, ASCC1, GCLM, CEP85L, CDC40, RDX, RERG, PRELID1, SRCIN1, RIC3, GALNT18, GRK1, NCALD, KIF18A, IBTK, SH3RF3, ANGPTL6, MFSD11, MCTS2, SREBF2, IRX3, H6PD,
C5orf52, ANKRD46, GNG3, BCL2, ARPC3, HOXA5, NCKAP1, POLL, TMEM215, ACBD6, CUTA, ZNG1A, GPAT3, NXPH1, ARRB1, ADGRE5, ENKUR, IQGAP3, GALNT4, MRPL50, SSH1, RASA2, STT3A, ATP5MC2, GGN,
TBC1D13, UQCRH, UBE2Q1, RNF214, PDGFRL, LTB, XXYLT1, SPDYA, PPP1R12A, PSMA5, KANSL1, OLFML3, SMAP2, TOR1AIP1, SBK2, TRNAU1AP, RMND5A, PITHD1, FGF8, MAP10, CDIPT, RALBP1, CCDC87, XPR1, PPIG,
CCDC74A, PHRF1, ARID5A, ZNF407, RUFY2, MEPCE, ODAD4, CFAP68, CREB3, INTS6, ING5, HGS, CXCL1, VSNL1, BLM, TIMM22, CIART, NEU2, OVOL2, NUP62, CAMSAP2, NFKB2, SCARB1, USP53, DRAM2,
ADISSP, CLGN, SCARA3, TBC1D7, TFAP4, CDKL5, SOCS4, CAND1, PER1, PDLIM5, BDNF, FAM117B, NUP37, ACYP1, CIMAP2, FPGS, DYNLRB1, TCAF2, BCR, TM9SF1, AIRE, NUCKS1, CNOT2, MIPOL1, CCDC122,
PTPN23, PLPP5, SLC39A4, TLCD1, NUCLEOLIN, ZSCAN10, RYR2, ADAM3A, REC8, SLC25A34, CEP162, MRPL32, FRG1, ARL14, CHFR, SLC25A25, MYO5B, C3orf70, MERTK, MPHOSPH10, CHLSN, LPAR3, CBFA2T2, LYZL6, PSEN1,
EMSY, SELENOT, RPF1, RBIS, KRTCAP3, NPLOC4, LYPD6B, STRA13, TMEM198, RNF216, MAP3K5, NXPH3, PIEZO2, TMPRSS9, IDNK, ERLEC1, SLC17A5, TSC22D2, INKA1, FADS2, LRP6, NFE2L2, MYPOP, ARFIP2, HIPK3,
TVP23B, NDRG4, ING2, PPARD, LMBRD1, CUL4A, RAB6A, ABCD4, PTPRE, PUS1, MIR143, AGBL5, KCNB1, DAZAP2, MTRES1, HDGF, IRX6, AMD1, PRSS57, MAFB, FXR2, FYB2, ALDH18A1, LYL1, TMEM200A,
ARSG, ALDH16A1, BBX, LARGE1, CBY1, CATSPERZ, TRPM1, LGI3, ARL6IP5, HSPA4L, CDC34, SF3B3, SKAP2, AFMID, MIR874, COA5, AMACR, BRD4, WIPF1, GUCD1, PYROXD1, LBR, KIAA1191, TMEM141, NR2C1,
FYTTD1, SACK1H, DPP7, CYB5R1, PRPF8, SLC33A2, ARRDC3, MRPS7, TERB2, VAV2, SAR1A, FAAP24, ANG, GRK6, MIR26B, HSDL2, CHCT1, SLC39A6, WDR38, TBL3, CDC42BPG, GPC1, MEAK7, AZI2, CPNE4,
GLYR1, KL, AFAP1L2, GPATCH8, EFCAB11, ERI1, B4GALT6, MIR92B, TCP11L2, ADNP, VLDLR, PCSK5, ACP5, MRPS18C, MPZL1, HDAC5, SLC9A4, TOR2A, SPECC1L, RBM46, HECA, RPS15A, CSRNP2, BAG4, PATZ1,
IDH3A, SLC6A20, PSEN2, RPS2, GBP3, H2AZ1, HSPB1, CDC42BPB, FBXO11, UBTD2, GPR62, NRTN, CDC26, RAPGEF1, KDM1A, GORASP2, LRP10, SMARCE1, SQLE, ATL3, LRRC1, NPEPL1, CCDC88B, ELK4, AP4M1,
BOLA3, CNIH1, EFHD2, RPS3A, OTUD3, KATNA1, NUP93, TOP6BL, GPC2, PPIA, ATP5MC1, PDCD7, NHLRC3, RALGAPA2, LOXHD1, DPP6, LRRC57, DUSP8, TALDO1, MAP4K1, LARP7, DHX33, TXNRD2, ZMAT2, CCDC126,
NOP2, TGFB3, COL6A2, CIRSR, DUSP23, HILPDA, DCTN2, RPL35A, ZFTRAF1, ALDOA, ARL5C, CTXN1, MRPS26, YRDC, ATXN7L3B, ZNF212, IL3RA, CD4, TARBP2, RDH11, TTLL6, MED13L, MIR2861, DGKE, VMP1,
RRP9, TMEM102, PCF11, SAMD12, ZC3H12B, HCN2, CBX3, DICER1, BRAP, NUP42, SMARCAL1, TRMT1, PTGER1, GTF2H2, TNKS, LARGE2, TAOK3, DDX51, KIFAP3, CHP1, SFRP2, GPR137C, PFN4, PCDHGA8, PRSS48,
STAG1, RHOJ, ZNF526, ATXN7L1, TIMELESS, TIMM21, RRAGA, DAXX, MYH11, PPWD1, TMEM50A, KBTBD11, SLC7A8, PPP1R13L, TMEM158, TRIM6, C9orf40, ATP8B2, FIZ1, LRRC3, SETD4, FANCM, COCH, SLC17A6, PSMC3IP,
RASAL2, SCLT1, MAT2A, LBX1, TAAR9, FJX1, MAGEL2, LYPD1, LTBP2, MED21, ANAPC5, CASP8, PHF24, DNAJB9, THBS2, STPG4, ZNF213, IL17C, CALB2, POGLUT2, OTUD6B, RNF170, LIAS, GUCA1B, COX14,
SNHG9, RWDD2A, ANKRD6, CEMIP2, CHD1, EEF1D, CSK, LANCL2, TRIR, DLX3, LRCOL1, IPPK, GPR176, TRAPPC5, ATRAID, CYB561D1, MIR196B, HAUS8, ADCK5, SLC7A6OS, METTL8, LETMD1, CPNE2, SETD2, PIP5K1A,
POC5, WNT9A, SRRM2, CISH, NUFIP2, ZNF219, HAPSTR1, ZNF263, SNED1, FOXO3, TMEM62, ATP6V0C, SLC7A10, PHACTR2, DBNL, OCSTAMP, PEDS1, ESAM, B3GALNT1, LIN52, EPB41L4A, C6orf118, VPS8, NPC2, GUK1,
HDIP1, BAG5, C1GALT1, NOP16, ABTB1, B3GNT4, ATP11B, RAD54L2, ETFA, ASCC2, ICOSLG, SLC48A1, UTP3, BCL7C, ESCO1, MCAT, HR, OSCP1, MARVELD3, RBM33, PAPSS1, SLC35F2, ZBTB34, C19orf47, SPMIP4,
LSM1, KIF5A, ABHD16B, DUSP14, SLC52A2, ZNF518B, TAOK1, MGAT5B, PRAG1, CRYZL1, SEPHS2, METTL5, TOMM7, MAPK6, HECTD2, COPS3, MMP17, LRRN2, CCDC97, APLP2, POLR2I, NRIP3, DHX16, DYNC2I2, ZNF613,
SLC9A1, AJAP1, HSPA5, LRRC45, HES7, GPR132, UTP18, H4C1, NT5C, DCAF7, NDUFB10, KCNMB4, STXBP5L, ZNF761, BEND5, VGLL3, PCBD2, RAB2B, CYCS, ZBTB5, C16orf90, IFFO1, CHMP1A, NAT14, SEC14L5,
STAU2, ATL2, NECTIN3, PDE3B, DLD, REEP4, ITGB3, TMEM169, CDK20, LITAF, CDKN2B, EML6, RNF4, PALS1, DNMT3A, ERFE, MARF1, STRADB, TPP2, SNORA17A, CRYZ, NDN, RPS6, NR1H3, DEK,
PTHLH, TMEM92, GSC, ARL13B, CBX1, SNHG12, CAMK2G, FNDC10, ZMYM2, GPBP1, SERINC5, NUP210L, DDX4, CMTM8, NBEAL1, ALKBH2, HOXC10, SNORD49B, DNAAF4, XRCC6, SLC7A4, MIEN1, COX19, CENPU, DCP1B,
ZNF488, EIF3E, KRT15, SFN, EGR1, TUFM, DDN, RAB11FIP1, HNRNPUL2, ANKRD17, NAF1, KIF3B, CDCA7L, AHCTF1, MELTF, GHR, CNOT4, MYL9, ACO1, DELE1, ACOX1, RBM42, ARIH2, UFD1, BRD10,
MARCKS, NFATC4, PNISR, RCOR2, AIPL1, STAP2, ACAP3, GTPBP4, PSTPIP1, ARK2N, LCORL, ATOH8, CTBP2, GALK2, SLC35F4, SYCP1, TMEM39B, SYF2, CHID1, ZFP69, PRKD1, ZNF593, LNX2, AKTIP, HLF,
MAN2B2, TBC1D4, SELENOM, SPRYD3, PLCH2, TCF19, GASK1B, APIP, FMNL3, NR1D2, DDX56, EIF2AK3, TAF10, SNORD1C, SYNRG, MICU2, TRMT44, WDR70, CTNNA1, KCNA7, ESCO2, STX12, C1orf174, RCC2, AP4E1,
TPM4, SMC3, ENTR1, CENPK, RNASE4, QSOX1, DHRS1, PRODH2, PEAR1, TSC22D1, FRMD6, TMOD4, PEX12, HNRNPH1, VCPIP1, RASD2, ZNF423, MSN, HMGN1, ZNF672, TMTC2, SEC16A, SPAG7, ANP32A, DOP1A,
RPL27, GINS3, TSPAN18, CDIP1, DDIAS, EGR2, ABHD10, MARCHF9, PANK2, LURAP1, RIMBP3, PHC2, DONSON, KLHL28, HNRNPU, ACKR3, RNF169, FHIP1B, PPT2, CCNT2, TMEM11, ZNF251, SNORD37, ERGIC2, FES,
CGRRF1, PMPCB, TLR3, PIK3R5, HM13, AFTPH, ZBP1, ITGB1BP1, ARHGAP1, RWDD4, LRIF1, XYLB, UBAP2, FAM220A, DIP2B, ICMT, PLSCR4, CFL2, LY6G6E, AARS2, ANAPC15, SLC35B2, EIF2B3, USP16, CPOX,
PTAR1, SMPD5, EIF3D, TMEM68, MSL2, C16orf46, VAMP8, ADGRA3, PDF, TPBGL, HSP90B1, NAIF1, KDELR1, COG2, CASP2, EEF2, SNW1, PLEKHA3, GABPA, RAD51C, MAP3K4, LY75, FHIP2B, GALNT16, TJP3,
FBXO31, ABHD15, LRRC9, CDC23, MTARC1, CDK16, LYRM9, NPR2, CAST, MTHFD2, ZNF644, POLR2M, GAA, MAN1C1, WDFY2, TTPA, CD5, ZNF329, AAMP, BIVM, DUSP1, CCDC66, OR4D2, CEP192, SH2D4B,
MIR19A, SUPT7L, TSFM, MICOS10, EEF1G, BARD1, STPG1, ANKLE2, TFG, MLF2, ELOVL2, CAV1, MMS19, CCDC159, RFX7, DUSP13B, TULP1, PER3, ACTR6, CPEB1, PRXL2C, GNAZ, TPRG1L, HEY2, HCRTR1,
PCDH7, CCNK, NFX1, LIF, RAB5IF, SCD5, OLFML2A, BICDL1, OXR1, USP47, ALOXE3, MTRFR, SENP5, CPSF1, CSF2RA, DOK6, CAB39, MMAA, HNRNPD, KAT6B, SLC35E1, OBSCN, CCL3, LIG4, HECTD4,
SCYL3, ACADM, IGSF9, UBC, CHD7, SYP, NRXN2, TUBB4B, COX15, LAMTOR1, WHR1, WDR73, HIP1, CABCOCO1, VXN, PCDHGC3, KIF24, CDK4, COMMD1, DZIP1L, FOXQ1, SLC38A2, CIMIP5, PPL, PCYOX1L,
FBL, RAB32, EIF5, NOMO1, FIGNL1, ENC1, RASL11B, ZFP90, UBXN8, EFCAB14, GLI2, SNORA16A, GADD45B, PTPRG, NPM3, CETN1, SETD3, PGBD1, SMIM17, EHD1, SCRIB, YTHDF2, DECR2, SYT12, TMEM94,
SPESP1, TDRD12, CFAP97D1, BTF3, RB1, MLH1, RNF123, SLC30A1, RABGEF1, EPN1, MAX, FASTKD1, NEURL2, PRRT1, MSMO1, MAML1, NACC1, RAB12, SLC17A7, CFAP100, MET, PIERCE2, FAS, KDM5B, LYSMD1,
BPI, CRPPA, SHISA3, DNM1, SERPINE1, SLC25A17, KIAA0232, NUS1, UBLCP1, AMD1P2, ADRA1B, STX18, SNX16, MAPK1IP1L, LPCAT3, PNPLA8, AAAS, MZT1, DDB1, RAP2A, BARHL2, SLC41A3, SEMA6A, CFAP298, FOXA1,
GSX2, CRY1, MIR194-2, PPP4R1, ASS1, FBXO10, PDLIM3, TAFA2, MTARC2, PLEKHM1, APTX, GALNT1, MAPRE1, DENR, MYO18B, SAT1, FAM227A, RUNDC1, UBE3D, KLHL11, UCHL5, EXT2, PTK2, C22orf23, SENP3,
COL9A3, HSPBP1, TMEM191C, SNX7, RALGPS2, EXOC4, MALSU1, TMTC3, MED4, IQCH, TBCCD1, LBH, ASCL4, HARS1, PPDPF, SMNDC1, AZIN2, PABPN1, COX11, NADK, XAB2, ATP10A, MRPL13, MIR187, LIMK2,
SMO, SAAL1, RASD1, TTBK2, ANKRD39, KCNK13, KDSR, PPIB, CSGALNACT2, PICALM, MRPL55, MAP1B, MYBL2, PINK1, SF3A1, CREB3L4, NBN, GPN2, NSMAF, LRCH4, TTC32, PDE5A, MAFG, TANGO2, C6orf89,
COL1A1, CREBZF, DRD4, SNAI1, BAIAP2L2, MPV17L2, NPFF, IRAK1, PRPF3, TMEM242, IZUMO1R, NFKBIA, LUC7L3, NRAS, TPGS1, MAN1B1, RANBP9, NAA38, WNT5B, BRPF3, RNF14, GADD45A, EDEM2, PTPRU, APLP1,
TSSK3, FAM168B, ADAM22, RBBP7, ABT1, DNMBP, ZNF688, SRRM4, SNAPIN, C9orf43, CHKA, UBAC2, MFNG, FAM53A, BUB1, SORCS3, EP400, CNN2, SDE2, FEM1A, ARHGEF39, CAPZA1, SECISBP2, CCT6B, FSCN2,
CDK17, EIF5A2, MLH3, MARCHF5, TMEM95, ABLIM3, PJA2, ZNF786, THSD7A, WBP1L, TMEM120B, ZNF32, MTRF1L, PAIP1, SCAND1, HYLS1, ADAM10, FHIP2A, GABRA1, CCDC117, RAB3D, JADE2, GSE1, IGF1R, PDGFD,
SWI5, MIRLET7I, LRRK1, ARRDC2, GFER, MARCHF3, NAXE, ZYX, ERO1B, TTPAL, SPRR1A, ZC3H7A, MED20, SH3GLB2, AAGAB, CDYL2, MYO1H, POLR2H, MAP6, GNG7, SNHG3, COPRS, DLK2, HSPA12B, FUT4,
ARHGEF28, MAPKAPK3, YARS1, COLEC12, CDK13, VEGFA, IMPDH2, YIPF4, CAPNS2, BAG6, ASIC1, RPS21, NLK, MKS1, REST, SRSF4, KAT2B, ZNF319, USP12, TSSC4, PLA2G6, DLX2, CCNF, ISLR, RASL10B,
IHH, SLC16A8, KLHL9, CADM1, MIB1, METTL25B, ATP5PF, CUL5, IGFBP4, TRIM50, LGALS9, RAE1, YWHAB, SNORD57, HNRNPA2B1, RSF1, RNF144B, AHCYL1, ATE1, S100PBP, UBA5, CDK14, SOD1, ASF1A, LYSMD3,
RPLP0, SLC16A1, SLC35E3, CCSAP, DPH7, SAMD4B, ACTR5, CAMSAP3, PIAS4, HS3ST3B1, ABI1, PAX7, CAMK2N2, TLE3, ZNF513, GRHL1, RBAK, KLHL29, COQ8A, TMEM60, RPA2, SLC25A26, ECD, CEP57L1, NUFIP1,
MAP4, RPL21, CNPY3, MCM7, CNST, PPP1R3E, MSL1, SNORA61, NFE2L1, PLD2, DPYSL3, MTUS2, TCF12, FEZ2, SRR, LUZP1, USP42, NDUFA13, TACC3, SPICE1, NARS1, TUBG1, OTULINL, CDK5R1, TRMT61A,
MBTD1, DUS3L, SOCS2, CLIC4, LLPH, MIR423, ALG5, NABP2, EIF2AK2, IL7, POMP, FBXW7, POLR1HASP, LMF2, BBS9, ARHGAP42, KCTD13, SDHAF2, LDLRAP1, FBXW2, UBA3, MAP7D1, MDM4, PTMA, MAGI3,
C4orf33, TIMM10B, C2CD4B, ABCF3, GDPD1, MFHAS1, PTPN9, NOB1, SPO11, ARL6, OTUB1, NOS3, PROK2, IL17RE, FAM193B, RAD18, FAIM, SPA17, LRWD1, HNRNPA0, NOAZFP, JOSD1, RFC3, TMEM129, ADAMTS2,
VTI1A, ACTB, CIB2, MPC2, FRYL, TMEM127, SCRN3, E2F5, NARS2, ST6GAL1, CPLANE1, CXCL5, RBBP6, PDP1, XRN1, TBC1D21, FGFR4, DNAJA1, ABCA2, DYNC1I1, RPS6KA5, MYCBP, PPTC7, KATNBL1, ANAPC11,
PAK1, PFN3, ETV2, ICAM4, CDK1, PFKL, DEXI, KPNA3, C1orf159, HOXB5, MIR3065, SMAGP, PLIN3, AGA, GMFG, ASB6, METTL21A, ADAM17, FCGRT, SPRY1, IQUB, INHA, ARHGDIG, SLC5A6, RPL13A,
DTNB, COQ10B, ANKRD13B, MAPK3, ARID1A, CCDC43, STK16, UBFD1, DNAAF9, ZNF408, PSME3IP1, HS3ST1, LZTFL1, TLE2, ALYREF, POP7, FSTL4, PCIF1, NOTCH1, SLC38A6, SON, PRKACA, REV1, G3BP1, RICTOR,
TBCB, MYBL1, POLR2C, CCM2, CSHL1, FKBP15, CCNA2, STXBP4, BTC, ACTR1A, SYVN1, FGFR2, PEX1, DGUOK, RNF144A, KLHDC4, AP1M2, NHERF4, OTUD1, NRN1L, SLC11A2, APOBEC3B, COA8, ZNF563, CMC2,
C9orf85, TIMM17A, ZNHIT2, CPT1A, HTRA3, DHX40, CFAP96, TAF13, CORO1C, MTNR1A, SCAI, WRN, CRY2, ADAMTS7, PTP4A1, SLIT3, AUH, PDGFA, PPP1R2, PHAF1, INPP5J, DGKZ, TRMT10A, STOML2, MIDN,
TCHP, GP1BB, ADSS2, DACT3, PHACTR4, FAM149B1, TCEA2, DLL1, ARHGAP35, FBXO7, MGAT4B, ZNF711, CSTF2T, DCBLD2, IER5L, STT3B, TBC1D15, HOOK3, TRAPPC4, BMP1, ATG101, SLC46A3, MIR484, CENPM, PAXBP1,
ASB16, SIK3, MRS2, EFNA4, NCKIPSD, EPB41L4B, ATG10, AIP, PRKAB1, ARHGEF12, TDRP, PDK2, DTL, PGM3, CHPF, CCDC71L, LMO1, TPX2, MRPS21, FBXO42, WIF1, ITPK1, PNPLA1, PIP4P1, EHD4,
RPL6, ASB4, MYO1A, NTAN1, COL6A3, NOP10, SACK1D, PPM1B, KCNJ2, SHROOM2, PTPN2, ST6GALNAC4, RAB30, CDK2AP2, NUP107, TSLIG3B, GPSM2, PIAS3, CDC50A, P3H3, HSBP1, PCDHGC4, ALDH1A2, PARVA, CCDC77,
REXO2, CREBL2, SMG6, PPP1R14A, CWC25, HOXD10, ZDHHC7, GRHPR, OGFR, TMEM179, ANTXR1, EFHD1, GBA2, GZMB, CCBE1, RGCC, PLEKHB2, USP9X, AP3D1, SRSF3, TUBA1A, PEX11A, TBC1D10C, CLPX, UNC45A,
PHETA2, ZNF580, CCIN, TENT5A, ARL4C, BORCS6, JMJD4, EEF1B2, PDIA3, COG1, ACRBP, SIRT3, TAS1R1, RHBDF2, TNRC18, KLC1, KLF4, CAND2, QSOX2, L2HGDH, KLHL12, TRIM11, WDR82, PIAS1, ATXN2L,
SEC61A2, BASP1, VWA3A, SLC4A8, ALS2, SHLD2, NDUFA6, PYURF, WDR55, TBC1D2, GSK3B, HAUS3, VPS29, RASIP1, ZNF655, PARP16, FOXA3, B9D2, C5orf24, SYCE3, RNF141, MAFK, COL12A1, RIOK1, APOB,
TPPP3, H4C11, GGA3, PBX4, PGM2L1, NECAP2, INTS10, PLEKHG1, RAB18, ZSWIM6, GMPPA, NADK2, LRIG1, CEP89, C12orf60, E2F3, PHIP, FRA10AC1, HDAC11, CLEC4G, SFXN3, SAXO2, IZUMO1, EIF2S1, RNF41,
HHIPL1, CDCA3, KCTD21, MED18, TRIM67, WDR81, PRICKLE1, SPAG5, CIT, CTPS1, STIM2, ATP2C2, IFIT2, HCN3, DR1, SUGCT, NUCB1, RPL12, ASXL2, NUP98, SUDS3, PYM1, TKFC, TOP1, CHD9,
PTBP2, EFR3A, UBALD2, ELOB, DYNLL1, EIF4H, OTOF, RDM1, MAPRE2, ABHD17B, ANKRD12, CSE1L, DPAGT1, PHYKPL, PSMA2, HERPUD2, RPL11, MAP1LC3B, RPL26, TNFSF13B, NRBP2, DNAJC2, ABR, PLXNB2, ATG2B,
CTNNAL1, ACTL6B, AKAP13, CDK5RAP3, PAFAH2, APMAP, AVPI1, NEO1, FANCC, ZFTA, DYRK1B, KMT5A, FGF5, POLR3A, UBE2L6, PEX13, CLK4, PRG2, CCR4, SESN2, KLHL26, AARS1, SLC12A3, SOCS1, TNS2,
ABCB10, UPK1B, EIF3G, SLC36A1, PDHX, RNF151, ZKSCAN2, CELSR1, INTS1, C5orf63, BIRC5, HOXC11, WDFY3, LMNTD2, PTDSS2, CLYBL, DNAJC17, FGF16, SOX10, KIFC1, ATP1A1, BCLAF1, HNRNPUL1, CXCL12, NCBP3,
IAH1, RHOBTB1, RABGAP1L, ATP1B3, TM7SF2, METTL2A, LDB3, CHRNA7, TTC9C, NEDD1, BRPF1, MIR17, PHTF2, DPP8, HERC1, APLF, TTC21A, GMPR, ZNF341, WDR36, UBQLN4, DLX6, MST1R, PLBD2, FBXO6,
PDCD2, AKAP8, SNAI2, VAMP4, NUMA1, NSD1, ERMP1, FERMT2, PANK3, NDST1, PRMT2IP, CALM2, ITSN1, UBALD1, ANXA3, NDUFS1, HDGFL3, HDAC10, CYP51A1, RPS20, ZSWIM4, ZCCHC14, TSHR, WAC, THEM6,
AK1, CACNA1S, RRS1, ZNF24, SERINC3, BCAS3, MYRF, FCHO1, LSR, KDM3B, VPS13A, AP2M1, NT5C1A, PWWP2A, PRPH, NUP210, GTF2I, KCNJ10, ANAPC16, C1QL4, NMNAT2, MDH1B, UBASH3B, HEATR1, HPS5,
DENND2A, COQ8B, MED15, GOSR1, CPLX2, HBP1, SLC22A7, DDB2, MTMR6, TNS1, SLC9A8, ACSS2, CDCA5, ADSL, COL14A1, NAV1, PTPN7, MAP3K7, TRIP10, HMGCR, LRRC66, TOMM20L, ZCCHC4, WNT5A, KLF16,
RPL37, GXYLT1, LRRC7, UBL4A, LTA4H, COL27A1, PIK3R3, YWHAE, PPP4R4, MIGA1, DDI2, LRRC42, SLC7A2, TNFRSF1A, NPAS4, ZFAT, OBSL1, CYP27A1, GATD1, USF1, RPS19, BEND7, DAPK3, HARS2, MOXD1,
ABHD11, ZNF280B, ZC3H12C, SUN2, APOBEC4, TMEM237, PCDHB15, HSD17B7, PPIF, MATN2, CMAS, PRSS45P, CYREN, ARID4A, ABL1, MRPL48, EEF2KMT, BCLAF3, ABHD17C, WDR18, RPL35, MIR92A1, STRN, SLC25A15, SLC22A5,
POLD1, EFNB1, POLM, HGSNAT, MAP3K2, POT1, RINT1, SNORD32A, BRK1, PREX2, TOPBP1, RTEL1, CDCA7, GRK2, SMIM8, NKIRAS2, SCO2, DACT2, GRIK4, ZFP62, NTN4, TPT1, CNOT3, RNF7, OMA1,
POGK, MAP3K12, ASGR1, VTI1B, IDH2, NIFK, SBF1, ACTR3, KLK10, XPO6, LRRC28, YWHAH, CDC25A, MDM2, DRC10, ENAH, COX20, ASCL5, DNAAF1, NHLRC1, ZNF436, ABCB6, GCA, MTBP, USP20,
SNAP23, UBE2V2, FCHO2, AP3B2, TTBK1, FGFR3, VPS54, ZFP41, LAYN, TARS1, CACNG2, PPM1D, COMMD3, PSMG1, FRY, ACP1, SYCP3, GPSM1, STIM1, CRLF2, CIAO3, RGS11, TFCP2L1, COQ2, SPAG1,
SPRED3, ZNF184, SRGAP1, ANKEF1, ATP6V0D1, MORF4L1, UBN1, WSB1, C1R, YPEL1, RCHY1, MSH3, SNORA64, CASC3, PPP2CB, ERLN, ALG11, POLR3E, SDF2, OTP, CLTA, WRAP53, MARS1, SPHK1, DHRS3,
TFRC, ZFAND2B, ANKLE1, ARHGAP12, FAM199X, WDR37, NFKBIL1, ODR4, KLHL31, KRR1, TRAPPC3, MCL1, MTFP1, FRMD5, RAN, TMED4, POC1A, AGFG1, SMARCC1, TAF11, CENPC, DGKD, ENOX1, GUF1, GARIN1A,
ERCC6L, HSF1, LTC4S, HCAR1, DAB1, MIR762, MYCBPAP, VPS52, NDUFAF3, FOXN2, SMPD1, MAN2A1, HAPLN4, FAM161A, ATG3, NEK8, GAN, MRPS33, USP14, CHST3, TPRKB, TOE1, WFDC2, HOXA10, QTRT2,
STAM2, TIPARP, FKBP3, ZKSCAN3, RAD50, LPGAT1, VDAC3, ABCF2, RPL38, POLD3, ABCB9, GABPB2, PTS, RFC2, UBE2G1, HS3ST3A1, CCT6A, NUDT5, FNBP1, ECPAS
